Organism: Caenorhabditis elegans
Source: WormBase anatomy annotations

Genes expressed here (1):
- pop-1 (Protein pop-1): WBPaper00004579

Structure: V5L.a nucleus
nucleus of pedigree V5L.a
Identifier: WBbt:0003067
Parent terms: is a nucleus; is a Nucleus; part of hyp7; part of hyp7; part of hyp7 syncytium male; part of hyp7 syncytium hermaphrodite
